# G-protein coupled receptor activity (GO:0004930)

Organism: Caenorhabditis elegans
Source: WormEnrichr library GO Molecular Function AutoRIF Predicted zscore
Set type: genes predicted for the term from their co-expression with genes already linked to it

Genes (200):
aat-5, abts-3, acy-2, aex-3, aexr-3, amt-3, apt-9, arcp-1, arrd-6, bug-1, C03H5.6, C26D10.6, cab-1, cah-6, cal-4, camt-1, ccb-1, cdka-1, cest-19, cha-1, cho-1, ckr-1, ckr-2, clh-2, clip-1,
cmk-1, cpna-4, cpna-5, daf-37, daf-5, dgk-1, dgk-3, dgk-5, DH11.5, dmsr-1, dmsr-8, dop-1, dop-2, dop-3, dop-5, drn-1, dyn-1, eat-4, egl-2, egl-21, egl-8, exp-2, F10E7.9, F19C6.3, F20A1.4,
F20D6.8, F21D12.3, F25E5.16, F28E10.1, F32B5.7, F54C9.7, F54G2.1, flp-1, flp-9, fmil-1, frm-8, frpr-18, frpr-9, gar-1, gar-2, gbb-1, gbb-2, glb-24, glb-25, glc-3, glr-5, gpa-7, gpcp-1, H01G02.3, H10E21.5,
ida-1, ilcr-1, inx-1, jip-1, jnk-1, jph-1, K02F2.5, K05F1.6, kcc-2, kcnl-1, kcnl-3, kin-1, kvs-3, lev-10, lgc-39, lgc-46, lgc-56, lgc-58, lge-1, lim-9, M03C11.1, madd-4, marc-5, mec-1, mfsd-6,
mgl-3, mpz-1, nanp-1, nca-2, ncx-4, nep-11, nep-21, nep-26, nhr-1, nhr-157, nlp-13, nlp-14, nlp-18, nlp-8, npr-16, npr-2, npr-3, npr-7, nrsn-1, nrx-1, nssp-70, olrn-1, pde-1, pde-3, pde-4,
pdf-1, pdfr-1, pghm-1, pitp-1, plc-1, pll-1, prhg-1, ptl-1, ptp-3, qui-1, rab-3, rbf-1, rga-6, rgs-6, rimb-1, rpy-1, sad-1, sbt-1, scd-2, seb-3, shl-1, sipa-1, slo-1, slo-2, snt-1,
snt-4, sol-1, srsy-2, ssr-2, sue-1, sul-2, syd-1, T12A7.2, T28D6.5, tag-180, tax-6, tbc-16, tbc-8, tom-1, tpa-1, trk-1, trp-2, twk-17, twk-2, tyra-3, ubc-17, ubc-21, unc-1, unc-10, unc-103,
unc-104, unc-13, unc-14, unc-17, unc-18, unc-2, unc-25, unc-36, unc-41, unc-43, unc-58, unc-64, unc-7, unc-73, unc-77, unc-79, unc-80, unc-9, VM106R.1, W05H12.1, Y54G2A.26, ZC581.9, zig-5, ZK265.7, ZK721.3
